Organism: Homo sapiens
Source: Harmonizome dataset Pathway Commons Protein-Protein Interactions
Set type: interacting protein
Association: protein-protein associations from low-throughput or high-throughput protein-protein interaction data
Measurement: association by data aggregation

Genes (735):
ERLIN2, SRP72, OSBPL10, RAB5B, LBR, ZFPL1, SCAMP1, ALDH1B1, CADPS2, ADAP1, CLTCL1, RALB, NIPSNAP1, ATP6V0C, USP9X, MYO1E, CES2, UNC93B1, SRP9, RRAS2, SNX14, STX3, USP8, SHB, ATP6V1A,
TRAPPC3, FUBP1, RAB9A, ATM, CAB39, PRKCD, SDF4, VPS16, BZW2, EPS8L3, AP1M2, PTPN1, DRG1, PIK3R1, FIG4, NSF, KLC4, TPM3, RAB23, ACACA, PLEKHH1, TMOD2, FLNA, GNPAT, BCAP29,
ANXA11, MYO7B, AIDA, TMPO, MAPK7, NAA15, KIFC1, RABL6, HLA-C, EIF2B5, ALYREF, HTT, BCAP31, DYNC1LI2, NRF1, LLGL2, CSNK2A2, SCFD2, SRP14, GAPDH, CPNE3, RRAS, EIF2B4, COG4, RAB5C,
SCAMP2, COPB2, MAPK8, DNM2, CSNK2A1, SEPTIN2, SNAP23, GIGYF2, SYK, ITGA6, HOOK1, ACTG1, RACGAP1, MYO1C, PLS1, CDC5L, MROH1, RALA, CUL3, RSF1, NSDHL, LRP10, PDS5A, ARL6IP1, PPP5C,
ARF5, B3GAT3, TRRAP, ELMO1, TRAPPC4, NIPSNAP2, RAB14, ERGIC3, SERBP1, NACA, PLLP, RABL3, WDR11, MAPKAPK3, FDFT1, TXLNG, FLNC, SERPINB6, MAP2K3, ATP6V0D1, STAT1, LIN7C, VAMP7, PLEKHA5, TFRC,
ARHGDIB, IPO5, EIF2B1, ADD1, MAP7, MAD2L1, CYTH1, APP, RAP1A, CAND1, DNMBP, PLEK2, POTEE, MAPK1, TAP1, CYTH2, TMOD3, GNAI3, SWAP70, IQGAP1, ST13P4, RAN, MYO1F, CPT1A, GOSR1,
HLA-B, RSU1, CLIC1, VPS37B, MAP2K4, MARK2, EXOC2, AP2B1, PGAM5, LRPPRC, UBA1, SAR1A, RAB1A, DGKQ, UNC45A, ATP6V1C2, SEL1L, COPG2, SNX13, MYO18A, AGPS, RBX1, CUL2, IQGAP3, RAB17,
RABAC1, CDK5, COG1, TPD52L2, BLOC1S6, RANGAP1, CPNE1, WASHC2A, PLEKHA2, SFT2D3, PCNA, PIGS, RAB18, STX16, GNAI2, RIMS1, ARF6, PYGB, CHP1, CISD2, VPS28, UBE2N, AP1G1, PFKFB2, CHMP1B,
ANXA3, CAPZA1, KIF20B, ECSIT, RHOT2, LAP3, FNBP1L, ANXA7, STAMBPL1, ANXA4, PAICS, COPG1, ARCN1, TBC1D4, PFKP, SEPTIN7, STAT3, PDXK, PLA2G4A, TMED10, CAPZA2, MINPP1, BPNT1, IPCEF1, EXOC4,
SMC2, EPB41L2, CDK4, OLA1, ATG7, SNX4, PPP1R7, PKN2, LGMN, PLEKHA7, PITPNB, MYH11, PDZD8, HLA-H, TMEM33, ITGB1, DOCK1, MYO1B, ELMO3, MARCKSL1, RAB21, VTI1A, ATP6V1D, STX17, LAMP1,
AHNAK, PPP1CA, FANCI, UHRF1, PDS5B, GOSR2, SEC61B, ARF4, XPOT, ARHGAP1, TM9SF1, PRKCA, NAPG, VPS51, PTER, PLEKHF2, VASP, TRIM24, COPZ1, WASF2, RPS6KA5, PCBP1, MYL12B, NCKAP1, WASL,
SPTAN1, AKT1S1, CANX, TPT1, FNTA, CDC42, BCCIP, STAG1, CENPV, PDIA3, CHMP1A, STX18, ACSL4, XPO4, BLOC1S5, MYOF, STX4, HMGB1, PPM1A, PPP2CA, PTP4A1, GPA33, VIPAS39, SLC25A5, TSPAN8,
ARHGAP35, ASPSCR1, RAB43, GNB1, PTGES2, SUPT16H, BAZ1A, SGPL1, LGALS3, CNN2, GNAS, CHMP2A, HLA-A, COPS7A, RINT1, SKP1, TMEM109, URGCP, LTN1, ARRB1, ATP6V1G1, DSTN, VAMP3, GDI1, VPS4A,
GPN1, SCAMP3, VPS25, ARL1, PHLDB1, GOLIM4, GNA11, ANXA2, EFHD2, VAPB, STEAP3, NUDC, HUWE1, SCP2, STX5, GLMN, DCTN2, RHOA, PRPS2, PKM, LGALS4, SEC31A, ITGB4, ERGIC1, RASL11A,
DYNC1H1, RAB33B, FLOT1, ANKRD11, GPRC5A, UCK2, VAPA, RHEB, PLCD3, MOSPD2, G6PD, RAB5A, PRDX1, SCFD1, ZWILCH, RAP1GDS1, MAPK14, USH1C, DST, VPS33A, TKFC, ULK3, PLEKHG3, ACTN4, PHB1,
CNOT9, NEDD4, RAB6A, TJP2, RCC2, PPP1CB, DUSP3, CALR, SYNJ2BP, NIBAN2, SNX5, KIF4A, PDCD4, PFKL, AIP, ZFYVE1, GOPC, CCDC22, ATP6V1C1, SERPINB1, RMND1, NUDT4, GCN1, SEC23A, COPS5,
CCDC50, PIK3C2B, SFXN1, ARHGEF10L, STXBP5, GAA, VPS35, RAB13, ANXA6, EXOC1, CTNNB1, PTK2, RACK1, CAPZB, SEPTIN14, SMC3, UCHL3, DCTN3, CLTA, EPHA2, GDI2, ATP6V1H, PIN1, G3BP1, SLC25A3,
SARNP, NRBP1, BAZ1B, ILKAP, CD9, SLC25A33, SLC30A9, SLC25A1, PLA2G4B, MVP, LRRC59, RTN3, SRP54, MCM2, COG6, UBXN1, PPP2R1A, MAPK8IP3, COPS8, TRIM28, ACOT11, NCAPG, HSPA1B, MYH9, AGK,
ILF3, XPO1, EIF2D, GSK3B, VPS33B, RAB35, LMO7, XPO5, SET, SPTBN1, GOLPH3, VAMP8, VSNL1, TALDO1, MX1, CDIPT, ADRM1, EHD1, GRB2, VPS18, SMG1, ACADVL, ANXA1, SEPTIN11, RANBP17,
REPS1, PPP4R3A, NUP50, RAB7A, CDC42BPB, CBS, IPO4, MVB12A, BET1, KLC1, SGK3, SGTA, SACM1L, ESYT1, SRP68, SMAD2, RAC1, SQOR, ANXA5, CYTH3, SSRP1, BIN1, EIF2B2, STAM, GNE,
ACSS2, NAP1L1, TP53I3, HGS, ACTB, EPS8, SRPK1, ETHE1, PRKAG1, ACSL5, CHMP4B, DGKK, LDHA, TJP1, EPCAM, CHD4, PLEC, IQGAP2, COASY, EZR, TP53BP2, ACAP2, AP1B1, AIMP1, SNAPIN,
PTPN9, FLNB, VPS4B, SNX1, DTYMK, EHD4, CUL4A, TPD52, GRIPAP1, FGD4, CHD3, ENO1, MYL6, CNPY3, MYH14, KPNB1, KRAS, ARAP1, EXOC8, TLN2, VPS36, COG3, FNTB, ABR, COPA,
NRAS, GLYR1, AP2A1, ARF1, PDCD6, ZC3H15, LRCH4, AP3D1, SEPTIN9, USE1, FRMPD3, TPX2, PLIN3, IST1, TOM1, C11orf58, ARF3, EIF2B3, NADSYN1, RAB11A, STXBP2, RAB10, CDK1, TLN1, VAC14,
STX12, RAB8A, DUSP23, STRN3, FASN, GNAI1, CACYBP, RAB19, ACTN1, COPS7B, MSN, SEPTIN8, NSMCE3, CDH1, SEC61A1, ARL8A, RAPGEF4, CLTC, STOML2, PITPNA, TTC39B, COPS4, MAPRE1, EXOC3, RAB2A,
SNX12, RABEP1, PRMT6, SIGMAR1, PSEN1, SNX2, TNPO1, SEC22B, MYL6B, PHB2, ACBD5, SYNE2, DOCK6, VPS29, CFL1, SNF8, BAG6, ADD3, XPO7, PPIB, RAC2, ZW10, PPIA, RAB11B, DIDO1,
TAP2, FAR2, TAGLN2, VPS26A, HNF4A, ARFGEF2, EXOC7, CASP3, DIAPH1, OXSR1, AKT1, COPE, PIP4K2C, STXBP3, CTNND1, ARL2, DNAAF5, TEC, EXOC6, PFKM, NTPCR, PDCD6IP, SMAD4, HADHA, HSDL2,
AP3S1, BZW1, KIF5B, ANXA9, RIF1, RPN1, CSNK1A1, ANPEP, UBQLN1, PRKAR2A, KLC2, SNX3, ACP1, ASAH1, EXOC5, SCARB2, SCCPDH, CYFIP1, PRKAB1, RHOT1, LGR5, ECPAS, PPP1R9B, CASK, COPS6,
GBF1, STARD5, CKAP5, ACSL3, HADHB, MYO6, ATP6V1B2, TNFAIP8, MAPK3, ADAM10, HCFC1, NPM1, PRAF2, TXLNA, VTA1, JAK1, LASP1, ERAP1, RAB3GAP1, RANBP1, AGR2, KIF1A, ARHGAP8, ATG5, FANCD2,
ATP6V1E1, PHGDH, RAP2B, PGAM1, SLC25A24, DYNC1I2, ZWINT, CSE1L, CAPG, PRKDC, ERLIN1, COPB1, BABAM2, SPECC1L, EPS8L2, RPN2, SNPH, COMMD3, CHMP5, COPS2, SMC4, ACTA2, HSD17B4, DOCK5, OSBP,
SMC1A, KNTC1, MTOR, COPS3, SEPTIN10, KIF2A, VAV2, UBE2O, CCND1, ATP1A1

Gene list: STARD10
StAR-related lipid transfer (START) domain containing 10.  (NCBI Entrez Gene Database, 10809)
Link: http://www.ncbi.nlm.nih.gov/gene/10809
